Relations of Homo sapiens SLC22A24 in curated interaction databases, through Pathway Commons

SLC22A24 interacts with EWSR1 (IntAct/BioGRID/HPRD) [PMID 16189514].